Pathway: Norepinephrine Neurotransmitter Release Cycle
Species: Rattus norvegicus
Database: Reactome, Enrichment Map gene sets
Identifier: R-RNO-181430.1
Note: members projected from human orthologs

Genes (18):
- Cplx1 (complexin 1)
- Maoa (monoamine oxidase A)
- Ppfia1 (PPFI scaffold protein A1)
- Ppfia2 (PPFI scaffold protein A2)
- Ppfia3 (PPFI scaffold protein A3)
- Ppfia4 (PPFI scaffold protein A4)
- Rab3a (RAB3A, member RAS oncogene family)
- Rims1 (regulating synaptic membrane exocytosis 1)
- Slc18a2 (solute carrier family 18 member A2)
- Slc22a1 (solute carrier family 22 member 1)
- Slc22a2 (solute carrier family 22 member 2)
- Snap25 (synaptosome associated protein 25)
- Stx1a (syntaxin 1A)
- Stxbp1 (syntaxin binding protein 1)
- Syt1 (synaptotagmin 1)
- Tspoap1 (TSPO associated protein 1)
- Unc13b (unc-13 homolog B)
- Vamp2 (vesicle-associated membrane protein 2)
